calmodulin-dependent protein phosphatase activity
Saccharomyces cerevisiae S288C, Gene Ontology annotations

Catalysis of the reaction: protein serine/threonine phosphate + H2O = protein serine/threonine + phosphate, dependent on the presence of calcium-bound calmodulin.

Identifier: GO:0033192
Synonyms: calcium- and calmodulin-dependent protein phosphatase activity; calcium/calmodulin-dependent protein phosphatase activity
Parent terms: is a calcium-dependent protein serine/threonine phosphatase activity
Aspect: molecular function
Evidence codes: IBA biological aspect of ancestor; IEA electronic annotation; NAS non-traceable author statement

Genes annotated directly (2):
- CMP2 (calcineurin catalytic subunit A): enables, IEA; IBA
- CNA1 (calcineurin catalytic subunit A): enables, IEA; IBA

Complexes and other annotated entities (2):
- Calcineurin complex variant 1: enables, NAS PMID:29735720
- Calcineurin complex variant 2: enables, NAS PMID:29735720
